Organism: Homo sapiens
Source: Harmonizome dataset GeneRIF Biological Term Annotations
Set type: biological term
Association: gene-biological term associations from literature-supported statements describing functions of genes
Measurement: association by literature curation

Genes (153):
PRKCA, FTO, PAX6, SMAD3, CNR1, FLNA, ATL1, CFTR, CD163, NES, CXCR4, PRKN, RUNX1, TEAD1, TGFB1, TOR1A, MAGEA3, PECAM1, MET, CYP19A1, PRKAA1, PENK, TNFRSF10A, DOT1L, EPAS1,
SPG11, SLC22A6, ABCA4, LRRK2, SBK1, NAMPT, CLDN1, CXCL12, TGFBR2, ITIH3, CDKN2B, HIF1A, MFN2, GRPR, GBA1, PRNP, ANG, ALDH5A1, BRAF, MTOR, HSPA8, ACE, BEST1, PPARGC1A, RELN,
FDPS, TET1, MAPT, TET2, TP53, ANGPTL4, NPY, SELENOK, F5, AURKB, KIF21A, IRF5, CRHBP, CRP, AICDA, ATF5, SPAG11B, FGF8, PPARGC1B, CNTNAP2, TRPV6, NF2, CHMP2B, SSTR2, DEFB1,
HSPA4, IFITM3, SOCS3, BLM, ATP2A3, HLA-DRB1, C1QTNF5, ARF6, NRG1, PTP4A2, IKZF1, HSPG2, SYNM, TGM2, MANF, SIRT6, CDH1, ADGRG1, CA13, GAPDH, ADM, STAT3, HTR2A, TMEM192, TGFBR1,
PTP4A1, SACS, HM13, MC4R, SEC23B, ACKR3, PRPH2, GNAS, TBK1, SCN9A, MAGEA6, RUNX1T1, PPARG, MAPK13, TET3, FUS, P2RX2, PIK3CG, CERKL, APP, MIR155, BAIAP2L1, AAAS, ELOVL5, SMARCA4,
TARDBP, MIR93, IGFBP3, IGF2, CDKN2A, ABCC6, CRHR1, CRHR2, PRLR, PSEN1, NUCB2, TRPM2, ANK3, DTNBP1, COMT, HTR2C, SLC9B2, DHX32, SNCA, CTSB, CRH, TRPA1, GFAP, TLR9, CTCFL,
NLRP3, SOD1, HLA-DQB1

Set: widespread
